PMC8341662-pgen.1009686.s002.xlsx-Up TUBL Vs GFP-Unnamed 7
Homo sapiens, Enrichr library Rummagene signatures

Study: PMC8341662
Set type: gene sets mined from supplementary tables of open-access papers
Resource: https://rummagene.com/

Labelled up (32):
- ABI3BP (ABI family member 3 binding protein)
- ANXA6 (annexin A6)
- CMBL (carboxymethylenebutenolidase homolog)
- COL22A1 (collagen type XXII alpha 1 chain)
- CSPG4 (chondroitin sulfate proteoglycan 4)
- EMP3 (epithelial membrane protein 3 (MAM blood group))
- ENKD1 (enkurin domain containing 1)
- FBXO17 (F-box protein 17)
- GSTM1 (glutathione S-transferase mu 1)
- GSTM4 (glutathione S-transferase mu 4)
- GSTM5 (glutathione S-transferase mu 5)
- HBB (hemoglobin subunit beta)
- HBD (hemoglobin subunit delta)
- INSYN2B (inhibitory synaptic factor family member 2B)
- MELTF (melanotransferrin)
- MMP1 (matrix metallopeptidase 1)
- MMP3 (matrix metallopeptidase 3)
- MMP9 (matrix metallopeptidase 9)
- MT1X (metallothionein 1X)
- MT2A (metallothionein 2A)
- NRCAM (neuronal cell adhesion molecule)
- NTSR1 (neurotensin receptor 1)
- PCDHA10 (protocadherin alpha 10)
- PEAR1 (platelet endothelial aggregation receptor 1)
- POSTN (periostin)
- POU2F2 (POU class 2 homeobox 2)
- RBP1 (retinol binding protein 1)
- SCG5 (secretogranin V)
- SLCO2A1 (solute carrier organic anion transporter family member 2A1)
- TINCR (TINCR ubiquitin domain containing)
- TMEM200A (transmembrane protein 200A)
- VIM (vimentin)
